GO term: type I interferon receptor activity
Species: Sus scrofa
Database: Gene Ontology annotations
Description: Combining with a type I interferon and transmitting the signal from one side of the membrane to the other to initiate a change in cell activity. Type I interferons include the interferon-alpha, beta, delta, epsilon, zeta, kappa, tau, and omega gene families.
Identifier: GO:0004905
Synonyms: type I IFN receptor activity
Parent terms: is a interferon receptor activity
Aspect: molecular function
Evidence codes: IBA biological aspect of ancestor; IEA electronic annotation; ISS sequence or structural similarity

Genes annotated directly (2):
- IFNAR2 (interferon alpha and beta receptor subunit 2): enables, IBA; IEA
- IFNAR1 (interferon alpha and beta receptor subunit 1): enables, IBA; IEA; ISS
